Organism: Homo sapiens
Source: Enrichr library Rummagene kinases
Set type: gene sets mined from supplementary tables of open-access papers
Resource: https://rummagene.com/

Genes (47):
- IL6R (interleukin 6 receptor)
- IL7 (interleukin 7)
- IKBKB (inhibitor of nuclear factor kappa B kinase subunit beta)
- IL9R (interleukin 9 receptor)
- IL2RA (interleukin 2 receptor subunit alpha)
- IL11RA (interleukin 11 receptor subunit alpha)
- IGF2 (insulin like growth factor 2)
- IL2RB (interleukin 2 receptor subunit beta)
- IL20RA (interleukin 20 receptor subunit alpha)
- IL11 (interleukin 11)
- IL13 (interleukin 13)
- IL12B (interleukin 12B)
- IL13RA2 (interleukin 13 receptor subunit alpha 2)
- IL12RB1 (interleukin 12 receptor subunit beta 1)
- IL4R (interleukin 4 receptor)
- IL27RA (interleukin 27 receptor subunit alpha)
- IL15 (interleukin 15)
- IL2RG (interleukin 2 receptor subunit gamma)
- IL12A (interleukin 12A)
- IL2 (interleukin 2)
- IL19 (interleukin 19)
- IL21 (interleukin 21)
- IL3RA (interleukin 3 receptor subunit alpha)
- IL13RA1 (interleukin 13 receptor subunit alpha 1)
- IKBKG (inhibitor of nuclear factor kappa B kinase regulatory subunit gamma)
- IL21R (interleukin 21 receptor)
- IL7R (interleukin 7 receptor)
- IL24 (interleukin 24)
- IL22 (interleukin 22)
- IL23R (interleukin 23 receptor)
- IL23A (interleukin 23 subunit alpha)
- IL10 (interleukin 10)
- IL27 (interleukin 27)
- IL9 (interleukin 9)
- IL4 (interleukin 4)
- IL6 (interleukin 6)
- IL6ST (interleukin 6 cytokine family signal transducer)
- IL20RB (interleukin 20 receptor subunit beta)
- IL5RA (interleukin 5 receptor subunit alpha)
- IL17D (interleukin 17D)
- IL31RA (interleukin 31 receptor A)
- IL15RA (interleukin 15 receptor subunit alpha)
- IL3 (interleukin 3)
- IL12RB2 (interleukin 12 receptor subunit beta 2)
- IL20 (interleukin 20)
- IL18 (interleukin 18)
- IL5 (interleukin 5)

Set: PMC9209555-12288 2021 1474 MOESM1 ESM.docx-0-IGF1R IGF1R
Study: PMC9209555
